microRNA set: acetylcholinesterase activity (GO:0003990)
Species: Homo sapiens
Database: miEAA, GO Annotations indirect mature

microRNAs (4):
hsa-miR-335-5p, hsa-miR-212-3p, hsa-miR-124-5p, hsa-miR-26b-5p
